MP_DECREASED_CD4_NEGATIVE_NK_T_CELL_NUMBER
Mus musculus, MSigDB 2026.2.Mm, Mammalian Phenotype Ontology

reduction in the number of CD4-negative NK T cells

Exact source: MP:0013510

Members (12):
Nub1 Mettl5 Tmprss6 Cog6 Sik3 Gimap6 Ube3c Gmds Abcg8 Bach2 Clpp Hbs1l
